# regulation of fibroblast migration (GO:0010762)

Organism: Rattus norvegicus
Source: miEAA, GO Annotations indirect mature

microRNAs (1):
rno-miR-124-3p
